PUM2
Homo sapiens, Harmonizome dataset NURSA Protein-Protein Interactions

pumilio RNA-binding family member 2. This gene encodes a protein that belongs to a family of RNA-binding proteins. The encoded protein functions as a translational repressor during embryonic development and cell differentiation. This protein is also thought to be a positive regulator of cell proliferation in adipose-derived stem cells. Alternate splicing results in multiple transcript variants. [provided by RefSeq, Sep 2013] (NCBI Entrez Gene Database, 23369)

Link: http://www.ncbi.nlm.nih.gov/gene/23369
Set type: interacting protein
Association: protein-protein associations by co-occurrence of proteins in complexes recovered using IP-MS
Measurement: protein complex by immuno-precipitation followed by mass spectrometry

Genes (4):
PUM1 HK1 KIAA0513 HSCB
